Organism: Homo sapiens
Source: Rat Genome Database disease ontology annotations
Evidence codes: IAGP association of genotype and phenotype

Genes annotated directly (1):
- COL6A3 (collagen type VI alpha 3 chain): IAGP from ClinVar; IAGP from OMIM; IAGP from ClinVar PMID:25741868

Disease: Bethlem myopathy 1C
A Bethlem myopathy that has material basis in heterozygous, compound heterozygous, or homozygous mutation in the COL6A3 gene on chromosome 2q37.
Identifier: DOID:0061200
Synonyms: BTHLM1C
Parent terms: is a Bethlem myopathy; is a autosomal dominant disease; is a autosomal recessive disease
